Organism: Homo sapiens
Source: Harmonizome dataset HMDB Metabolites of Enzymes
Set type: metabolite
Association: protein-metabolite associations by manual literature curation
Measurement: association by literature curation

Genes (34):
APOE, LIPF, MOGAT1, LIPC, PNLIPRP1, APOA5, MOGAT3, LIPE, LIPG, CES1, APOA4, PNLIPRP2, APOA1, DGAT2, CPT2, SLC27A1, P4HB, APOC3, CPT1B, PLB1, PNPLA3, CETP, MTTP, MGLL, LIPA,
APOB, DGAT1, PNPLA4, CPT1A, PNLIP, CEL, LPL, MOGAT2, CD36

Set: TG(22:2(13Z,16Z)/22:5(7Z,10Z,13Z,16Z,19Z)/o-18:0)
Link: http://www.hmdb.ca/metabolites/HMDB54620
